bifid tongue
Mus musculus, Mouse Genome Informatics, Mammalian Phenotype annotations of single-gene genotypes

tongue is fully divided by a lengthwise midline cleft

Identifier: MP:0009909
Synonyms: cleft tongue
Parent terms: is a abnormal tongue morphology

Genes whose perturbation gives this phenotype (2):
- Hoxa2 (homeobox A2): Hoxa2<tm1Ipc>/Hoxa2<tm1Ipc> PMID:7903601; Hoxa2<tm1(tetO)Mllo>/Hoxa2<tm1(tetO)Mllo> PMID:11578867
- Prickle1 (prickle planar cell polarity protein 1): Prickle1<tm1.2Asw>/Prickle1<tm1.2Asw> PMID:25190059
